GO0097150 neuronal stem cell maintenance
Homo sapiens, miEAA, miRWalk GO mature

microRNAs (40):
hsa-miR-124-3p hsa-miR-23b-3p hsa-miR-10b-5p hsa-miR-196a-5p hsa-miR-27b-3p hsa-miR-877-5p hsa-miR-200c-3p hsa-miR-144-3p hsa-miR-34c-5p hsa-miR-140-5p hsa-miR-145-5p hsa-miR-199b-5p hsa-miR-326 hsa-miR-34b-3p hsa-miR-98-5p hsa-miR-128-3p hsa-miR-335-5p hsa-miR-92a-3p hsa-miR-449a hsa-miR-375-3p hsa-miR-34a-5p hsa-miR-24-3p hsa-miR-126-3p hsa-miR-141-3p hsa-miR-30c-1-3p
hsa-miR-148b-3p hsa-miR-524-5p hsa-miR-181a-5p hsa-miR-122-5p hsa-miR-23a-3p hsa-miR-522-3p hsa-miR-429 hsa-let-7b-5p hsa-miR-129-5p hsa-miR-1914-5p hsa-miR-30a-5p hsa-miR-33a-5p hsa-miR-222-3p hsa-miR-21-5p hsa-miR-296-3p
